Organism: Nakaseomyces glabratus CBS 138
Source: Gene Ontology annotations
Aspect: biological process
Evidence codes: IEA electronic annotation

Genes annotated directly (2):
- CAR2 (ornithine-oxo-acid transaminase): acts upstream of or within, IEA
- CAGL0J07062g: acts upstream of or within, IEA

GO term: L-arginine catabolic process
The chemical reactions and pathways resulting in the breakdown of L-arginine.
Identifier: GO:0006527
Synonyms: arginine breakdown; arginine catabolism; arginine degradation
Parent terms: is a arginine metabolic process; is a amino acid catabolic process; is a proteinogenic amino acid catabolic process
